Organism: Homo sapiens
Source: Harmonizome dataset CTD Gene-Disease Associations
Set type: disease
Association: gene-disease associations by manual literature curation
Measurement: association by literature curation

Genes (7):
CGA HRAS MINPP1 PAX8 NRAS PPARG PTEN

Gene set: Thyroid cancer, follicular
Link: http://ctdbase.org/detail.go?type=disease&acc=MESH:C572845
